Organism: Homo sapiens
Source: Enrichr library ARCHS4 TFs Coexp
Set type: genes whose expression correlates most with the named gene across public RNA-seq samples
Resource: http://amp.pharm.mssm.edu/archs4

Genes (299):
PSMA3, FOXH1, EIF4E, CSE1L, NLN, SUPT16H, CRIPTO, GABRB3, RASL11B, DEPDC1B, HSPD1, SNRPN, FGFR1, OR7E12P, CCNG1, IPO5, ERCC6L, MRPL42, ZNF589, BUB1, UBE2G1, PSMB6, PSMA2, WDHD1, DCPH1,
HES3, PHC1P1, GINS1, SLC16A1, SFRP1, LIN28A, CEBPZ, MRPS9, KNOP1, BIRC5, MAD2L2, PRDX3, CYP2S1, TMEM97, DCAF13, PARPBP, IGF2BP3, PHC1, ROR1, GLDC, HELLS, CTSV, AKIRIN1, HNRNPA2B1, LSM12,
BAG4, RCOR2, DNMT3A, LOC102724560, XRCC5, TIMCC, C18orf54, PPAT, GJC1, ADH5, SMS, BARD1, TSPAN6, ANOS1, SEPHS1, PSAT1, SUMO1, CCNC, SLC7A3, HMGB3, PIMREG, CENPU, WDR12, NKX1-2, TET1,
NAE1, MSH6, NANOG, UBE2C, CSNK2A2, ZNF286A, ZNF121, ORC1, CNMD, JARID2, SNRPF, TGIF2, ARID3B, PSMB5, UGT3A2, MAD2L1, MYH10, SYT6, FZD5, CDK7, PAK1IP1, RFC4, FRAS1, SEMA3A, CKS1B,
PAICS, MTA3, H2AZ1, SRSF7, PAFAH1B2, ZNF738, ADGRL2, LIN28B, KPNA2, TRIM71, ZNF90, USP9X, FLVCR1, CECR2, CDC123, HHLA1, CBX5, SERINC5, RCC2, ENAH, MIS18A, ESRP1, ZNF814, VASH2, ZIC5,
EXOSC8, ZNF732, IGF2BP1, NPM1, NUP54, TMTC3, SLC39A10, LARGE2, GFPT2, TRIM59, RAN, ZFP42, SAE1, CCKBR, HLA-DPB2, CBX2, HSP90AB1, WNK3, CCDC138, CENPE, UGP2, ALDH7A1, TBL1XR1, GLB1L3, SFRP2,
SLC2A3, LRRN1, GPC4, HDAC2, STK26, SALL2, ZMYND8, USP44, ZIC3, ANKRD18CP, ZNF730, SUMO2, TCF7L1, CA14, DNMT3B, MORF4L1, ZNF826P, EPHA1, GULP1, CD24, MAGEB17, G3BP1, RRAS2, EPHX3, QSER1,
NLGN4X, CCNB1IP1, APELA, VSIG10, DCP2, GMNN, EIF1AX, VRTN, CCNB1, FKBP3, DLGAP5, POU5F1, BCAT1, MSH2, RND2, RPL39L, SET, AASS, ACVR2B, CRIPTO3, PRDX1, TRIML2, PDHB, GPR176, TCF7L2,
IDH1, POLR3G, PRTG, ZNF714, SHISA2, FBN3, PHGDH, WWC2, ZNF281, KIF20B, SSB, ARHGEF10, ZNF93, FAM124A, BUB1B, EEF1E1, SBNO1, RTRAF, LDHB, HNRNPA1, HAUS1, GJA1, BEND3, SMARCC1, RRP15,
GRPR, ZNF532, PSMA4, UBE2N, L1TD1, ZNF770, C13orf42, NASP, PSIP1, WDR43, SNRPD1, TDRP, SNRPA1, MFAP2, GTF2E1, AURKB, TGIF1, OIP5, DPPA2, TMEM170A, CBS, C11orf58, CHEK1, ANP32E, MRS2,
SINHCAF, ADAMTS19, ACAT2, DHX33, SEMA6A, DPPA4, POU2F1, ABHD12B, CLDN6, JADE1, TEAD2, TRIM24, CXADR, THRAP3, RBPMS2, RP11-240B13.2, OTX2, LAPTM4B, CPSF3, SKIL, EFNA5, VRK1, PRPF40A, ZSCAN10, NUDT15,
ZIC2, LRRK1, BNIP3P17, ZNF850, EIF2S3, FOXD3, B3GNT7, SLC25A13, CLN8, PAWR, TERF1, TENT5B, PODXL, AK4, RP11-255H23.2, SKIDA1, ILF2, SKA3, G2E3, ZNF649, SMC3, SRSF3, PRDM14, FZD7

Gene list: SALL4 human tf ARCHS4 coexpression
